Organism: Homo sapiens
Source: Alliance of Genome Resources disease annotations
Evidence codes: IAGP association of genotype and phenotype

Associated genes (1):
- SGPL1 (sphingosine-1-phosphate lyase 1): implicated, IAGP

Disease: RENI syndrome
A familial nephrotic syndrome that has material basis in autosomal recessive inheritance of homozygous or compound heterozygous mutation in the sphingosine-1-phosphate lyase 1 (SGPL1) gene on chromosome 10q21.
Identifier: DOID:0080265
Synonyms: nephrotic syndrome 14; nephrotic syndrome type 14; NPHS14; sphingosine phosphate lyase insufficiency syndrome; SPLIS
Parent terms: is a autosomal recessive disease; is a familial nephrotic syndrome
